Regulator: Pbx3 (pre B cell leukemia homeobox 3)
Species: Mus musculus
Database: RegNetwork

Targets (16):
Hoxc6 Hoxd4 Pknox1 Hoxd9 Tcf21 Hoxc12 Hoxc4 Hoxd10 Meis2 Hoxa9 Hoxa6 Hoxb5 Hoxb8 Pknox2 Meis1 Hoxc5
